Organism: Homo sapiens
Source: Harmonizome dataset InterPro Predicted Protein Domain Annotations
Set type: protein domain
Association: protein-protein domain associations by sequence similarity to domain signatures
Measurement: association by computational motif search

Genes (56):
- HP (haptoglobin)
- C7 (complement C7)
- IL2RA (interleukin 2 receptor subunit alpha)
- CD46 (CD46 molecule)
- SUSD4 (sushi domain containing 4)
- C2 (complement C2)
- C6 (complement C6)
- CFH (complement factor H)
- CSMD1 (CUB and Sushi multiple domains 1)
- CR1 (complement C3b/C4b receptor 1 (Knops blood group))
- BCAN (brevican)
- CSMD2 (CUB and Sushi multiple domains 2)
- SUSD2 (sushi domain containing 2)
- FBLN7 (fibulin 7)
- PAPPA (pappalysin 1)
- PAPPA2 (pappalysin 2)
- CFHR3 (complement factor H related 3)
- C1RL (complement C1r subcomponent like)
- TPO (thyroid peroxidase)
- SEZ6L2 (seizure related 6 homolog like 2)
- CR2 (complement C3d receptor 2)
- SELE (selectin E)
- MASP2 (MBL associated serine protease 2)
- GABBR1 (gamma-aminobutyric acid type B receptor subunit 1)
- C1R (complement C1r)
- VCAN (versican)
- SRPX2 (sushi repeat containing protein X-linked 2)
- MASP1 (MBL associated serine protease 1)
- SRPX (sushi repeat containing protein X-linked)
- CFHR2 (complement factor H related 2)
- C4BPB (complement component 4 binding protein beta)
- SEZ6 (seizure related 6 homolog)
- CD55 (CD55 molecule (Cromer blood group))
- F13B (coagulation factor XIII B chain)
- CFB (complement factor B)
- SELL (selectin L)
- SVEP1 (sushi, von Willebrand factor type A, EGF and pentraxin domain containing 1)
- IL15RA (interleukin 15 receptor subunit alpha)
- SEZ6L (seizure related 6 homolog like)
- APOH (apolipoprotein H)
- SUSD6 (sushi domain containing 6)
- SUSD3 (sushi domain containing 3)
- NCAN (neurocan)
- SNED1 (sushi, nidogen and EGF like domains 1)
- PAMR1 (peptidase domain containing associated with muscle regeneration 1)
- CR1L (complement C3b/C4b receptor 1 like)
- CFHR4 (complement factor H related 4)
- CFHR5 (complement factor H related 5)
- C1S (complement C1s)
- CSMD3 (CUB and Sushi multiple domains 3)
- HPR (haptoglobin-related protein)
- C4BPA (complement component 4 binding protein alpha)
- SUSD1 (sushi domain containing 1)
- CFHR1 (complement factor H related 1)
- SELP (selectin P)
- SUSD5 (sushi domain containing 5)

Gene list: Sushi/SCR/CCP domain
Link: https://www.ebi.ac.uk/interpro/entry/IPR000436
